# negative regulation of DNA-dependent DNA replication (GO:2000104)

Organism: Caenorhabditis elegans
Source: WormEnrichr library Coexpression Predicted GO Biological Process 2018
Set type: genes predicted for the term from their co-expression with genes already linked to it

Genes (130):
met-2, rad-50, him-1, cas-2, npp-3, zyg-9, C17G10.1, orc-1, icp-1, got-2.1, slx-1, dna-2, mus-101, tftc-3, xpf-1, immt-2, nop-1, mog-1, ego-1, lin-5, gld-3, tra-2, mut-7, efl-1, polh-1,
eri-1, mre-11, drp-1, bmk-1, pgap-1, hsr-9, rtel-1, pash-1, cid-1, dcr-1, elpc-1, him-17, sun-1, klp-19, rga-3, nrde-4, fcd-2, gon-4, gro-1, hcp-4, hcp-1, cin-4, athp-2, smc-4, spd-5,
ints-2, wrn-1, uba-2, mdf-1, smgl-2, F25G6.9, htp-3, mcm-10, npp-14, scc-1, dog-1, ulp-1, sin-3, apc-17, mtr-4, cye-1, tbc-2, cep-1, msh-5, czw-1, ifet-1, plk-1, him-6, nasp-2, polq-1,
tpp-2, imb-2, tim-1, imb-3, isw-1, atl-1, coh-4, pig-1, hcp-2, top-3A, sep-1, npp-21, T16G12.6, hpr-17, rod-1, rrf-3, exo-3, pole-1, hcf-1, mes-4, ctf-4, pold-1, glp-1, apr-1, mcm-4,
mat-3, spt-16, npp-10, npp-6, hira-1, cku-70, ubr-5, zyg-12, ani-1, nfi-1, ntl-2.2, F56D2.2, nmy-2, aptf-3, parg-1, npp-15, ect-2, lex-1, wee-1.3, K12D12.5, aspm-1, apc-1, msh-2, drh-3, rcor-1,
mel-28, tbcd-1, hrde-1, such-1, coh-3
